# pancreatic adenocarcinoma

Organism: Homo sapiens
Source: Harmonizome dataset GWASdb SNP-Phenotype Associations
Set type: phenotype
Association: gene-phenotype associations by manual GWAS curation
Measurement: genetic association by data aggregation from genome-wide association and other genetic association studies

A pancreatic carcinoma that derives_from epithelial cells of glandular origin. (Human Disease Ontology, DOID_4074)

Genes (83):
COL18A1, BACH1, PPFIBP1, TAFA5, NR5A2, DAB2, IL17F, SBF2, BICD1, CLPTM1L, LDLRAD4, DAPK1, PRB2, DELEC1, GRID1, RNF149, ABO, LPIN2, MYO1D, BCAR1, SMTN, PRKN, DGKH, RNF43, DCP1B,
CAMK4, HNF1A, PVT1, GTF2H1, CTNNA2, PREX2, ERO1B, BTRC, WWOX, ANKRD12, CDC42BPG, SUGCT, IMPG2, SGMS1, FAM149A, SYNDIG1, RUNX2, SIM1, MGST2, ASTN2, POC1B, NXPH1, L3MBTL4, EMILIN2, AVEN,
KIAA1217, HNF4G, ATP8B1, CHST3, CAB39L, UBASH3B, TP63, EML6, TGFBR2, KCNH8, FNBP1L, SMOC1, LPAR1, RAC2, ZNF831, APTX, TMEM213, CTIF, PRKCA, SMU1, ATP13A4, BORCS8, BAZ2B, IGSF21, SLC67A1,
NRG3, DSCAM, LGR4, IQSEC1, ACSM1, WHRN, KCNK10, LIN7C

Link: http://jjwanglab.org/gwasdb/gwasdb2/gwasdb2/go_trait/HP:0006725
